Organism: Rattus norvegicus
Source: Gene Ontology annotations
Aspect: molecular function
Evidence codes: ISO sequence orthology; ISS sequence or structural similarity

Genes annotated directly (2):
- Cdk11b (cyclin-dependent kinase 11B): enables, ISS; ISO
- Cdk11bl1 (cyclin-dependent kinase 11B like 1): enables, ISO

GO term: RNA polymerase II CTD heptapeptide repeat S2 kinase activity
Catalysis of the reaction: ATP + RNA polymerase II large subunit CTD heptapeptide repeat (consensus YSPTSPS) = ADP + H+ + RNA polymerase II large subunit phosphoserine (position 2).
Identifier: GO:0140834
Synonyms: RNA polymerase II C-terminal domain S2 kinase activity
Parent terms: is a RNA polymerase II CTD heptapeptide repeat kinase activity
